cellular response to temperature stimulus
Candidozyma auris, Gene Ontology annotations

Any process that results in a change in state or activity of a cell (in terms of movement, secretion, enzyme production, gene expression, etc.) as a result of a temperature stimulus.

Identifier: GO:0071502
Synonyms: cellular response to thermal stimulus
Parent terms: is a response to temperature stimulus
Aspect: biological process
Evidence codes: IEA electronic annotation

Genes annotated directly (1):
- B9J08_000590: acts upstream of or within, IEA
